# Oxoglutarate dehydrogenase family (OGDH)

Organism: Homo sapiens
Source: HGNC gene groups

References: PMID:18004749.

Members (3):
- DHTKD1 (dehydrogenase E1 and transketolase domain containing 1)
- OGDH (oxoglutarate dehydrogenase)
- OGDHL (oxoglutarate dehydrogenase L)

Identifier: HGNC group 1666
